Rho GDP-dissociation inhibitor activity
Dictyostelium discoideum, Gene Ontology annotations

Prevents the dissociation of GDP from the small GTPase Rho, thereby preventing GTP from binding.

Identifier: GO:0005094
Parent terms: is a GDP-dissociation inhibitor activity
Aspect: molecular function
Evidence codes: IBA biological aspect of ancestor; IEA electronic annotation; TAS traceable author statement

Genes annotated directly (2):
- rdiA (hypothetical protein): enables, TAS PMID:15726806; IEA; IBA
- rdiB (rho GDP-dissociation inhibitor-like protein): enables, TAS PMID:15726806; IBA
